Organism: Homo sapiens
Source: Rat Genome Database disease ontology annotations
Evidence codes: EXP inferred from experiment; IAGP association of genotype and phenotype; IDA direct assay; IEP expression pattern

Genes annotated directly (9):
- VDR (vitamin D receptor): susceptibility, IAGP PMID:21823528
- PTCH1 (patched 1): IAGP from ClinVar PMID:25741868
- SOD1 (superoxide dismutase 1): EXP from CTD PMID:25101153
- GH1 (growth hormone 1): EXP from CTD PMID:15151564
- SOD2 (superoxide dismutase 2): EXP from CTD PMID:25101153
- IGF1 (insulin like growth factor 1): IEP PMID:17067837
- NOS2 (nitric oxide synthase 2): EXP from CTD PMID:25101153
- IGFBP3 (insulin like growth factor binding protein 3): IDA PMID:17067837 | treatment, IDA PMID:22278433
- CAT (catalase): EXP from CTD PMID:25101153

Disease: Turner syndrome
A gonadal dysgenesis that is characterized by short stature and early loss of ovarian function resulting from ovarian hypofunction or premature ovarian failure and has material basis in one missing or structurally altered X chromosome.
Identifier: DOID:3491
Synonyms: Bonnevie Ullrich syndrome; Gonadal Dysgenesis, 45,X; gonadal dysgenesis - Turner; karyotype 45, X; Monosomy X; monosomy X syndrome
Parent terms: is a gonadal dysgenesis; is a congenital heart disease; is a syndrome; is a Sex Chromosome Disorders of Sex Development
